Organism: Sus scrofa
Source: Gene Ontology annotations
Aspect: molecular function
Evidence codes: IEA electronic annotation

Genes annotated directly (1):
- D2HGDH: enables, IEA

Further genes annotated to more specific terms (1):
PHGDH

GO term: (R)-2-hydroxyglutarate dehydrogenase activity
Catalysis of the reaction: (R)-2-hydroxyglutarate + acceptor = 2-oxoglutarate + reduced acceptor.
Identifier: GO:0051990
Synonyms: D-2-hydroxyglutarate dehydrogenase activity
Parent terms: is a oxidoreductase activity, acting on CH-OH group of donors
Child terms with annotated genes: (R)-2-hydroxyglutarate (NAD+) dehydrogenase activity (1)
